Organism: Drosophila melanogaster
Source: Alliance of Genome Resources curated wild-type expression

Genes expressed here (1):
- dpr10 (defective proboscis extension response 10): (embryonic stage 15, in situ reporter) PMID:30714906; (embryonic stage 16, in situ reporter) PMID:30714906; 2 more

Further genes annotated to more specific terms (5):
- NetA (Netrin-A)
- caps (capricious)
- NetB (Netrin-B)
- Ip6k (Inositol hexakisphosphate kinase)
- mtSSB (mitochondrial single stranded DNA-binding protein)

Structure: A1-7 dorsal acute muscle 2
The second dorsal-most dorsal acute muscle of embryonic/larval abdominal segments 1-7.
Identifier: FBbt:00058422
Synonyms: A1-7 DA2; A1-7 dio2; A1-7 DIOM 2; A1-7 dorsal internal oblique 2
Parent terms: is a A1-7 dorsal acute muscle; is a dorsal acute muscle 2; part of larval abdominal segment A2-7
Child terms with annotated genes: muscle cell of A1-7 dorsal acute muscle 2 (5); abdominal 2 dorsal acute muscle 2 (3); abdominal 7 dorsal acute muscle 2 (3)
